Organism: Mus musculus
Source: miEAA, miRPathDB GO Cellular component mature

microRNAs (2):
mmu-miR-142a-5p, mmu-miR-3080-3p

microRNA set: dendrite
